positive regulation of transferase activity (GO:0051347)
Caenorhabditis elegans, WormEnrichr library GO Biological Process GeneRIF

Set type: genes linked to the term through PubMed papers that mention both

Genes (24):
- daf-16 (Forkhead box protein O)
- egg-4 (Inactive protein-tyrosine phosphatase egg-4)
- pdhk-2 (putative)
- age-1 (Phosphatidylinositol 3-kinase age-1)
- eps-8 (SAM domain-containing protein;SH3 domain-containing protein)
- sydn-1 (Synaptic defective enhancer 1)
- cdk-9 (putative cyclin-dependent kinase 9)
- let-23 (Receptor tyrosine-protein kinase let-23;receptor protein-tyrosine kinase)
- gld-1 (Female germline-specific tumor suppressor gld-1)
- cdk-1 (Cyclin-dependent kinase 1)
- hsf-1 (Heat shock transcription factor hsf-1)
- skn-1 (BZIP domain-containing protein;Protein skinhead-1)
- bre-5 (Beta-1,3-galactosyltransferase bre-5;Hexosyltransferase)
- lgl-1 (Lethal giant larvae homologue 2 domain-containing protein)
- gld-2 (Poly(A) RNA polymerase gld-2;polynucleotide adenylyltransferase)
- fbf-1 (Fem-3 mRNA-binding factor 1)
- egg-5 (Inactive protein-tyrosine phosphatase egg-5)
- dapk-1 (Death-associated protein kinase dapk-1;non-specific serine/threonine protein kinase)
- pinn-1 (Peptidyl-prolyl cis-trans isomerase)
- ccf-1 (CCR4-NOT transcription complex subunit 7)
- mbk-2 (Dual specificity tyrosine-phosphorylation-regulated kinase mbk-2)
- lin-1 (ETS domain-containing protein)
- dkf-1 (Serine/threonine-protein kinase dkf-1)
- catp-6 (Cation-transporting ATPase 13A3;Cation-transporting P-type ATPase N-terminal domain-containing protein;putative cation-transporting ATPase catp-6)
